cytosolic ribosome assembly
Candida parapsilosis CDC317, Gene Ontology annotations

The aggregation, arrangement and bonding together of the large and small ribosomal subunits into a functional cytosolic ribosome. Distinct stages of this process take place first in the nucleolus, then in the nucleus and finally in the cytosol.

Identifier: GO:0042256
Synonyms: mature ribosome assembly
Parent terms: is a ribosome assembly
Aspect: biological process
Evidence codes: IEA electronic annotation

Genes annotated directly (1):
- CPAR2_204310 (translation initiation factor 6): acts upstream of or within, IEA
